Organism: Homo sapiens
Source: Gene Ontology annotations
Aspect: molecular function
Evidence codes: IDA direct assay; ISS sequence or structural similarity; TAS traceable author statement

Genes annotated directly (6):
- C1QA (complement C1q A chain): enables, IDA PMID:12847249; IDA PMID:19006321
- C1QB (complement C1q B chain): enables, IDA PMID:12847249; IDA PMID:19006321
- C1QC (complement C1q C chain): enables, IDA PMID:12847249; IDA PMID:19006321
- CD22 (CD22 molecule): enables, TAS PMID:15240561
- FCMR (Fc mu receptor): enables, ISS
- LILRA2 (leukocyte immunoglobulin like receptor A2): enables, IDA PMID:27572839

GO term: IgM binding
Binding to an immunoglobulin of the IgM isotype.
Identifier: GO:0001791
Parent terms: is a immunoglobulin binding
